Organism: Macaca mulatta
Source: Gene Ontology annotations
Aspect: biological process
Evidence codes: IBA biological aspect of ancestor

Genes annotated directly (1):
- NAXD (NAD(P)HX dehydratase): involved in, IBA

Further genes annotated to more specific terms (6):
ADK, CLYBL, MAPDA, PGP, SUCLA2, SUCLG1

GO term: metabolite repair
A cellular process that, through single- or multi-step enzymatic reactions, repairs useless or toxic endogenous compounds, formed as by-products of primary metabolism, by converting them into useful metabolites.
Identifier: GO:0110051
Parent terms: is a metabolic process
Child terms with annotated genes: toxic metabolite repair (6)
